Disease: Arthrogryposis, Cleft Palate, Craniosynostosis, and Impaired Intellectual Development
Species: Rattus norvegicus
Database: Rat Genome Database disease ontology annotations
Identifier: DOID:9001596
Synonyms: ACCIID
Parent terms: is a arthrogryposis multiplex congenita; is a craniosynostosis; is a cleft palate; is a Developmental Disabilities
Evidence codes: ISO sequence orthology

Genes annotated directly (1):
- Ppp3ca (protein phosphatase 3 catalytic subunit alpha): ISO from OMIM; ISO from ClinVar PMID:25741868
